Organism: Homo sapiens
Source: Harmonizome dataset GeneRIF Biological Term Annotations
Set type: biological term
Association: gene-biological term associations from literature-supported statements describing functions of genes
Measurement: association by literature curation

Genes (86):
COPS5 IGFBP5 PER1 PRKACA ALB HOMER3 HSD17B11 TCERG1 BCL2A1 SORT1 HAMP IL10 DLX3 REL CELF1 RBPJ ALOX5AP IVL BIRC2 ADIPOQ EDN1 TNFRSF10B BMAL1 GNRHR MMP1
FOXO1 TRIB1 CCDC85B CALR CSH1 CSF3R AGT MPO FCAR GHR FTO HMGA1 GATA2 CEBPG EGFR TLR9 PDGFRA PTGS2 CSH2 CXCL8 INSR FUS SLC11A1 XBP1 TNF
KIT MAT1A IL6 MMP8 FOSB FOXI1 MAPK1 CEBPE CLOCK CEBPZ SREBF1 ETS1 SP1 DDIT3 FGL2 HSPA5 NFATC2 LCN2 RELA JUN CEBPB STAT3 CEBPD CCL5 RETN
RXFP1 CYP3A4 MAP2K2 TP63 BPI CEBPA SLC19A1 CRP PRLR ATF6 ICAM1

Set: cebp
